# PMX53

Organism: Homo sapiens
Source: DGIdb

Targets (6):
- AVPR1A (arginine vasopressin receptor 1A): TTD
- C5AR1 (complement C5a receptor 1): inhibitor; GuideToPharmacology, TTD
- CYP3A4 (cytochrome P450 family 3 subfamily A member 4): TTD
- MC4R (melanocortin 4 receptor): TTD
- OPRL1 (opioid related nociceptin receptor 1): TTD
- TACR2 (tachykinin receptor 2): TTD
